scurvy
Homo sapiens, Harmonizome dataset DISEASES Text-mining Gene-Disease Association Evidence Scores

OMIM mapping confirmed by DO. [SN]. (Human Disease Ontology, DOID_13724)

Set type: disease
Association: gene-disease associations from automated text-mining of biomedical literature
Measurement: association by text-mining

Genes (50):
RGN SLC23A1 ANKLE2 ARL6IP5 MIOX PRDX4 P4HB DERA CP TET1 ALPG ALPP ALPL CYP7A1 ACO1 HPX POMC HP HPR GPC1 ZP3 SPARC BBOX1 LAP3 HMOX1
CHRFAM7A AMD1 BGLAP HK2 SLC2A1 SFTPB HAND2 TET2 HSP90B1 INS SPP1 HFE FTL FTH1 COMP ERAS PFKM ALB FBN1 DCN F2R SERPINH1 F2 CTSC TNFSF11
